Organism: Saccharomyces cerevisiae S288C
Source: Gene Ontology annotations
Aspect: molecular function
Evidence codes: IDA direct assay; IPI physical interaction

Genes annotated directly (1):
- BBC1 (Bbc1p): enables, IDA PMID:11901111; IPI with MYO3, MYO5 PMID:11901111

GO term: myosin I tail binding
Binding to the tail region of a myosin I heavy chain.
Identifier: GO:0032032
Parent terms: is a myosin tail binding; is a myosin I heavy chain binding
